Organism: Homo sapiens
Source: miEAA, GO Annotations indirect mature

microRNAs (69):
hsa-miR-1-3p, hsa-miR-134-3p, hsa-miR-1231, hsa-miR-4632-5p, hsa-miR-3689c, hsa-miR-642b-3p, hsa-miR-920, hsa-miR-7974, hsa-miR-375-3p, hsa-miR-3914, hsa-miR-4656, hsa-miR-4796-3p, hsa-miR-30c-2-3p, hsa-miR-6779-5p, hsa-miR-4746-3p, hsa-miR-6742-5p, hsa-miR-4489, hsa-miR-4300, hsa-miR-5591-5p, hsa-miR-1207-5p, hsa-miR-6721-5p, hsa-miR-6735-5p, hsa-miR-520g-3p, hsa-miR-4763-3p, hsa-miR-3151-5p,
hsa-miR-4283, hsa-miR-5008-5p, hsa-miR-6879-5p, hsa-miR-299-5p, hsa-miR-642a-3p, hsa-miR-6847-5p, hsa-miR-30c-1-3p, hsa-miR-6796-5p, hsa-miR-873-5p, hsa-miR-147b-3p, hsa-miR-3167, hsa-miR-4687-3p, hsa-miR-4436b-3p, hsa-miR-520h, hsa-miR-4472, hsa-miR-6165, hsa-miR-887-5p, hsa-miR-491-5p, hsa-miR-3180-5p, hsa-miR-6090, hsa-miR-876-5p, hsa-miR-591, hsa-miR-1273h-5p, hsa-miR-4272, hsa-miR-3973,
hsa-miR-7843-5p, hsa-miR-6780a-5p, hsa-miR-4643, hsa-miR-7153-3p, hsa-miR-4425, hsa-miR-6788-5p, hsa-miR-30b-3p, hsa-miR-4259, hsa-miR-4447, hsa-miR-3689a-3p, hsa-miR-6827-5p, hsa-miR-6726-5p, hsa-miR-4715-5p, hsa-miR-3689b-3p, hsa-miR-185-3p, hsa-miR-4747-3p, hsa-miR-29b-1-5p, hsa-miR-4257, hsa-miR-6081

microRNA set: cellular response to folic acid (GO:0071231)
